segment specification
Sus scrofa, Gene Ontology annotations

The process in which segments assume individual identities; exemplified in insects by the actions of the products of the homeotic genes.

Identifier: GO:0007379
Parent terms: is a pattern specification process; part of segmentation
Child terms with annotated genes: specification of nephron tubule identity (5)
Aspect: biological process
Evidence codes: IEA electronic annotation

Genes annotated directly (2):
- MTF2 (metal response element binding transcription factor 2): involved in, IEA
- TIGD5 (tigger transposable element derived 5): involved in, IEA

Further genes annotated to more specific terms (5):
IRX3, IRX1, HES5, OSR1, IRX2
